Relations of Homo sapiens TUBA8 in curated interaction databases, through Pathway Commons

TUBA8 interacts with AARS2 (BioGRID) [PMID 32296183]; ABT1 (BioGRID) [PMID 33961781]; ACE2 (BioGRID) [PMID 36057605, 36584595]; ACTB (BioGRID) [PMID 25416956, 32296183]; ACTG1 (BioGRID) [PMID 25416956]; ACTR1A (BioGRID) [PMID 30021884]; ADARB1 (BioGRID) [PMID 32296183, 32433965]; AGPS (BioGRID) [PMID 34079125]; ANKRD36B (BioGRID) [PMID 32296183]; ARIH1 (BioGRID) [PMID 27565346]; ARMC12 (BioGRID) [PMID 32296183]; ARMCX3 (BioGRID) [PMID 32296183]; ARRB2 (IntAct/BioGRID) [PMID 17620599]; BAG1 (BioGRID) [PMID 34428256]; BHLHE40 (BioGRID) [PMID 25416956]; BICD1 (BioGRID) [PMID 28718761]; BOLL (BioGRID) [PMID 32296183]; BSG (BioGRID) [PMID 28117675]; CAT (BioGRID) [PMID 16781659, 29568061]; CBS (BioGRID) [PMID 25416956]; CCDC102B (BioGRID) [PMID 25416956]; CCDC13 (BioGRID) [PMID 32296183]; CCND2 (BioGRID) [PMID 27371349]; CCNDBP1 (BioGRID) [PMID 33961781]; CD81 (BioGRID) [PMID 23463506].
TUBA8 interacts with CDC34 (BioGRID) [PMID 29564676]; CDK11B (BioGRID) [PMID 33961781]; CDR2L (BioGRID) [PMID 32296183]; CDX1 (IntAct/BioGRID) [PMID 28514442, 33961781]; CENPQ (BioGRID) [PMID 33961781]; CENPU (BioGRID) [PMID 33961781]; CEP83 (BioGRID) [PMID 32296183]; CFTR (IntAct/BioGRID) [PMID 26618866]; CISD2 (BioGRID) [PMID 32296183]; CLDN18 (BioGRID) [PMID 32296183]; CLDN5 (BioGRID) [PMID 32296183]; CLIP1 (IntAct/DIP) [PMID 17563362]; CLK2 (BioGRID) [PMID 32296183]; CMTM6 (BioGRID) [PMID 32296183]; COQ9 (BioGRID) [PMID 32296183]; CYB561 (BioGRID) [PMID 32296183]; CYB561A3 (BioGRID) [PMID 32296183]; CYLD (BioGRID) [PMID 27591049]; DAAM2 (BioGRID) [PMID 32296183]; DCAF13 (BioGRID) [PMID 33961781]; DDX18 (BioGRID) [PMID 33961781]; DERL3 (BioGRID) [PMID 32296183]; DES (BioGRID) [PMID 25416956, 32296183]; DHRS4 (BioGRID) [PMID 27499296]; DIDO1 (BioGRID) [PMID 33961781].
TUBA8 interacts with DNAJB6 (BioGRID) [PMID 35271311]; DNAJC7 (BioGRID) [PMID 35271311]; DNTTIP2 (BioGRID) [PMID 33961781]; DPF3 (BioGRID) [PMID 26582913]; DVL2 (BioGRID) [PMID 34299191]; ELOA (BioGRID) [PMID 33961781]; EMP1 (BioGRID) [PMID 32296183]; ERGIC1 (BioGRID) [PMID 32296183]; ERLIN2 (IntAct/BioGRID) [PMID 22119785]; ESF1 (BioGRID) [PMID 33961781]; ETHE1 (BioGRID) [PMID 31536960]; FGF14 (BioGRID) [PMID 32296183]; FUNDC1 (BioGRID) [PMID 25416956]; GABRA1 (BioGRID) [PMID 36030824]; GAN (BioGRID) [PMID 26460568]; GAS8 (BioGRID) [PMID 32296183]; GMCL1 (BioGRID) [PMID 32296183]; GRAMD2A (BioGRID) [PMID 33961781]; GRIPAP1 (BioGRID) [PMID 32296183]; GRM7 (HPRD) [PMID 11953448]; H1-1 (IntAct/BioGRID) [PMID 26186194, 28514442, 33961781]; H1-6 (IntAct/BioGRID) [PMID 28514442, 33961781]; H2AC11 (BioGRID) [PMID 33961781]; H2AC13 (BioGRID) [PMID 33961781]; H2AC15 (BioGRID) [PMID 33961781].
TUBA8 interacts with H2AC16 (BioGRID) [PMID 33961781]; H2AC17 (BioGRID) [PMID 33961781]; HABP4 (BioGRID) [PMID 33961781]; HDAC6 (BioGRID) [PMID 23703321]; HEXIM1 (BioGRID) [PMID 29845934]; HID1 (BioGRID) [PMID 32296183]; HIP1 (BioGRID) [PMID 32296183]; HSD17B11 (BioGRID) [PMID 32296183]; HTATIP2 (BioGRID) [PMID 32296183]; IGHMBP2 (IntAct/BioGRID) [PMID 28514442, 33961781]; IGSF8 (BioGRID) [PMID 23463506]; IKBKG (IntAct) [PMID 14743216]; ILF3 (BioGRID) [PMID 33961781]; INS (BioGRID) [PMID 32457219]; JAGN1 (BioGRID) [PMID 32296183]; KCTD6 (BioGRID) [PMID 25416956, 33961781]; KCTD9 (BioGRID) [PMID 25416956]; KHDRBS3 (BioGRID) [PMID 33961781]; KLK12 (BioGRID) [PMID 33961781]; KRT39 (BioGRID) [PMID 33961781]; KRTAP10-7 (BioGRID) [PMID 25416956]; KRTAP4-11 (BioGRID) [PMID 32296183]; LARP7 (BioGRID) [PMID 29845934]; LCN2 (BioGRID) [PMID 32296183]; LEPROTL1 (BioGRID) [PMID 32296183].
TUBA8 interacts with LGR4 (BioGRID) [PMID 24639526]; LIN28A (IntAct) [PMID 34816099]; LINC01554 (BioGRID) [PMID 30809309]; LSG1 (BioGRID) [PMID 33961781]; LYPD5 (BioGRID) [PMID 32296183]; LZTFL1 (BioGRID) [PMID 32296183]; LZTS2 (BioGRID) [PMID 25416956]; MAB21L3 (BioGRID) [PMID 32296183]; MACROH2A2 (IntAct/BioGRID) [PMID 28514442, 33961781]; MAK16 (IntAct/BioGRID) [PMID 28514442, 33961781]; MAP1B (BioGRID) [PMID 35777956]; MAP7 (BioGRID) [PMID 33961781]; MAP9 (BioGRID) [PMID 33961781]; MAPT (IntAct) [PMID 26269332, 32812023]; MCM10 (BioGRID) [PMID 33961781]; MEPCE (BioGRID) [PMID 17643375, 29845934]; MID1 (BioGRID) [PMID 25416956, 32296183]; MKI67 (IntAct/BioGRID) [PMID 26949251]; MKS1 (IntAct/BioGRID) [PMID 26638075]; MTUS2 (BioGRID) [PMID 32296183]; MYC (BIND/BioGRID/HPRD) [PMID 7651436, 12808131, 35013218]; NACC1 (BioGRID) [PMID 32296183]; NCDN (BioGRID) [PMID 28561026]; NECAB2 (BioGRID) [PMID 25416956]; NEK4 (IntAct/BioGRID) [PMID 25798074].
TUBA8 interacts with NOL12 (IntAct/BioGRID) [PMID 26186194, 28514442, 33961781]; NSRP1 (BioGRID) [PMID 33961781]; NTRK1 (BioGRID) [PMID 25921289]; OPRM1 (BioGRID) [PMID 32296183]; ORMDL1 (BioGRID) [PMID 32296183]; PAQR8 (BioGRID) [PMID 32296183]; PEX5 (BioGRID) [PMID 20178365, 22002062, 30378028]; PICK1 (BioGRID) [PMID 32296183]; PLEKHA2 (BioGRID) [PMID 19786618]; PLEKHA4 (BioGRID) [PMID 31091453]; PNMA1 (BioGRID) [PMID 25416956]; PNMA5 (BioGRID) [PMID 32296183]; PPP1R12C (BioGRID) [PMID 32296183]; PPP2CA (BioGRID) [PMID 19156129]; PRKN (BioGRID) [PMID 35256949]; PRKRA (BioGRID) [PMID 32296183]; PRMT8 (BioGRID) [PMID 18320585]; PRRC2A (BioGRID) [PMID 33961781]; PSTPIP1 (BioGRID) [PMID 32296183]; PTGES (BioGRID) [PMID 32296183]; PURG (BioGRID) [PMID 33961781]; PXN (HPRD) [PMID 10840040]; RAF1 (BioGRID) [PMID 36244648]; RBM39 (BioGRID) [PMID 28302793]; RBM4B (IntAct/BioGRID) [PMID 26186194, 28514442, 33961781].
TUBA8 interacts with RBMX2 (BioGRID) [PMID 33961781]; RBMXL1 (BioGRID) [PMID 33961781]; RC3H1 (BioGRID) [PMID 30209976]; RC3H2 (BioGRID) [PMID 30209976]; REL (BioGRID) [PMID 32296183]; RIOK2 (BioGRID) [PMID 33961781]; RNF4 (BioGRID) [PMID 32296183]; RP9 (BioGRID) [PMID 33961781]; RPL13 (IntAct/BioGRID) [PMID 26186194, 28514442]; RPL28 (BioGRID) [PMID 33961781]; RPL37A (IntAct/BioGRID) [PMID 28514442, 33961781]; RPL7A (BioGRID) [PMID 33961781]; RPL8 (BioGRID) [PMID 33961781]; RPLP0 (IntAct/BioGRID) [PMID 26186194, 28514442]; RPLP0P2 (BioGRID) [PMID 33961781]; RPRM (BioGRID) [PMID 32296183]; RPS6 (BioGRID) [PMID 33961781]; RRP36 (BioGRID) [PMID 33961781]; RUSF1 (BioGRID) [PMID 32296183]; SAFB2 (BioGRID) [PMID 33961781]; SAR1B (BioGRID) [PMID 35271311]; SCARA5 (BioGRID) [PMID 32296183]; SCP2 (HPRD) [PMID 10856712]; SDR16C5 (BioGRID) [PMID 32296183]; SGCB (BioGRID) [PMID 32296183].
TUBA8 interacts with SHC1 (BioGRID) [PMID 19380743]; SIAH1 (HPRD) [PMID 11146551]; SLC14A2 (BioGRID) [PMID 32296183]; SLC16A11 (IntAct) [PMID 28666119]; SLC38A1 (IntAct) [PMID 25561175]; SLC39A2 (BioGRID) [PMID 32296183]; SLC7A6OS (BioGRID) [PMID 28561026]; SLFN11 (BioGRID) [PMID 33536335]; SMIM5 (BioGRID) [PMID 32296183]; SMN1 (BioGRID) [PMID 32296183]; SMN2 (BioGRID) [PMID 32296183]; SNRNP27 (BioGRID) [PMID 33961781]; SPATS2 (BioGRID) [PMID 33961781]; SPPL3 (BioGRID) [PMID 33961781]; SSNA1 (BioGRID) [PMID 25416956]; SSX2IP (BioGRID) [PMID 25416956]; SYNGR3 (BioGRID) [PMID 32296183]; TARDBP (BioGRID) [PMID 29715546]; TCP1 (HPRD) [PMID 9885248]; TCP11L2 (IntAct/BioGRID) [PMID 32296183]; TFCP2 (BioGRID) [PMID 31501420]; TMEM121 (BioGRID) [PMID 32296183]; TMEM17 (BioGRID) [PMID 32296183]; TMEM31 (BioGRID) [PMID 32296183]; TMEM35A (BioGRID) [PMID 32296183].
TUBA8 interacts with TNIP1 (BioGRID) [PMID 25416956]; TNIP2 (BioGRID) [PMID 27609421]; TP53 (BioGRID) [PMID 25144556]; TPP2 (BioGRID) [PMID 25416956]; TPT1 (IntAct) [PMID 27607350]; TRAF1 (BioGRID) [PMID 25416956]; TRIM14 (BioGRID) [PMID 29053956]; TRIM21 (BioGRID) [PMID 32296183]; TRIM23 (BioGRID) [PMID 32296183]; TRIM27 (BioGRID) [PMID 25416956, 32296183]; TRIM41 (BioGRID) [PMID 25416956, 32296183, 33961781]; TRIM5 (BioGRID) [PMID 32296183]; TRIM54 (BioGRID) [PMID 25416956]; TRIM55 (BioGRID) [PMID 18157088]; TRIM63 (BioGRID) [PMID 18157088, 32296183]; TRIM67 (BioGRID) [PMID 36215168]; TRMT10B (IntAct/BioGRID) [PMID 26186194, 28514442, 33961781]; UBAC2 (IntAct/BioGRID) [PMID 22119785]; UBL4A (BioGRID) [PMID 23246001]; USP36 (BioGRID) [PMID 33961781]; UTP11 (BioGRID) [PMID 33961781]; UTP18 (BioGRID) [PMID 33961781]; VAC14 (BioGRID) [PMID 32296183]; WBP11 (BioGRID) [PMID 33961781]; YAP1 (BioGRID) [PMID 31501420].
TUBA8 interacts with ZBTB10 (BioGRID) [PMID 32296183]; ZBTB26 (BioGRID) [PMID 32296183]; ZBTB8A (BioGRID) [PMID 32296183]; ZBTB9 (BioGRID) [PMID 25416956, 32296183]; ZC3H13 (BioGRID) [PMID 33961781]; ZC3H4 (BioGRID) [PMID 33961781]; ZC3H8 (IntAct/BioGRID) [PMID 26186194, 28514442, 33961781]; ZCCHC17 (BioGRID) [PMID 32296183]; ZNF317 (IntAct/BioGRID) [PMID 26186194, 28514442]; ZRANB1 (BioGRID) [PMID 32296183, 35944360].